Organism: Drosophila melanogaster
Source: Alliance of Genome Resources disease annotations
Evidence codes: IEA electronic annotation

Associated genes (1):
- Sec23 (Secretory 23): implicated via orthology, IEA based on SEC23 (Sce), SEC23A (Hsa), sec23a (Dre)

Disease: craniolenticulosutural dysplasia
A syndrome in neonates that is characterized by facial dysmorphism, late-closing fontanels, cataract, and skeletal defects. It has material basis in the mutation of the SEC23A gene on the 14th chromosome, with the underproduction in the collagen secreting pathway and distension of endoplasmic reticulum leading to bone defects.
Identifier: DOID:0070307
Synonyms: Boyadjiev-Jabs syndrome; CLSD; cranio-lenticulo-sutural dysplasia, CLSD
Parent terms: is a autosomal recessive disease; is a bone development disease; is a syndrome; is a Craniofacial Abnormalities
